# MAP kinase kinase kinase kinase activity

Organism: Homo sapiens
Source: Gene Ontology annotations
Aspect: molecular function
Evidence codes: IBA biological aspect of ancestor; IDA direct assay; IEA electronic annotation; TAS traceable author statement

Catalysis of the phosphorylation of serine and threonine residues in a mitogen-activated protein kinase kinase kinase (MAPKKK), resulting in activation of MAPKKK. MAPKKK signaling pathways relay, amplify and integrate signals from the plasma membrane to the nucleus in response to a diverse range of extracellular stimuli.

Genes annotated directly (6):
- MAP4K2 (mitogen-activated protein kinase kinase kinase kinase 2): enables, IEA; IBA
- MAP3K7 (mitogen-activated protein kinase kinase kinase 7): enables, TAS; IEA
- MAP4K1 (mitogen-activated protein kinase kinase kinase kinase 1): enables, IDA PMID:11053428; IEA; IBA
- MAP4K3 (mitogen-activated protein kinase kinase kinase kinase 3): enables, IEA; IBA
- MAP4K4 (mitogen-activated protein kinase kinase kinase kinase 4): enables, IDA (part of positive regulation of hippo signaling; occurs in cytoplasm; has input LATS1; has input LATS2; directly positively regulates protein serine/threonine kinase activity) PMID:26437443; IDA (part of positive regulation of hippo signaling) PMID:32640226
- MAP4K5 (mitogen-activated protein kinase kinase kinase kinase 5): enables, IEA; IBA

Identifier: GO:0008349
Synonyms: MAP4K activity; MAPKKKK
Parent terms: is a protein serine/threonine kinase activity
